Organism: Homo sapiens
Source: Harmonizome dataset Klijn et al., Nat. Biotechnol., 2015 Cell Line Gene Expression Profiles
Set type: cell line
Association: gene-cell line associations by differential expression of gene across cell lines
Measurement: gene expression by RNA-seq

High expression (601):
HELZ2, TMEM158, PINK1, OAS3, SAMHD1, TRIM14, ZNFX1, MX2, PABIR3, DTX3L, STAT2, MYLK-AS1, IFIT1, PARP14, SHFL, MYLK, IFI6, BTN2A1, PARP9, PHF1, MAVS, HERC6, CREB3L1, OGFR, L1CAM,
RIGI, ISG15, RTL8B, PABIR2, TRIM21, PARP10, TLDC2, IFIT3, TRAM2, MX1, IFIT5, IFI35, POFUT2, NETO2, H3C4, PARP12, CMTR1, OAS2, KLC3, EVI5L, GBP1, H2AC7, MICA, ERCC2, TCF19,
H2AC6, IRAG1, ANGPTL6, SAMD9L, TAP1, CUL4B, MBOAT7, FHL1, TLE4, MDGA1, SGSH, AP5S1, SAMD9, SLC39A7, HLA-C, C6orf62, SP110, ITGA5, RTL8C, IFIH1, CCDC71L, BBX, UBE2L6, SP100, DAP,
LRRC17, NLGN2, ADM, MOSPD1, SKIC2, RIPK1, MTCH1, USP18, OAS1, RRBP1, IFIT2, FAM50A, H2BC11, EIF2AK2, MAN2B2, MAGED1, TAPBP, TBC1D23, BET1L, ZMYM3, ZHX3, COPB2, TCEAL3, ELL2, B3GNT9,
IRF9, CENPB, TRIM5, TBC1D13, SLC25A28, FZD2, MAP7D3, ZFAND3, IFITM1, COL5A1, SLC9A6, ZNF611, KIF4A, GOLGA2, PLSCR1, C6orf47, SMARCA1, ACOT8, USB1, BTN2A3P, DAPK3, CCDC93, STAT1, MAN1B1, ARFGAP1,
CCDC14, NEK6, TAF1, STC2, FCHSD1, TRIM22, LMF2, IKBKG, LOXL2, EXT2, C1GALT1C1, DBF4B, IFITM3, ZSWIM4, RNF24, PLOD2, AGRN, CYLD, CUTA, H2BC17, GBP3, HERC5, MIR637, TRIM78P, PLIN3,
PSMB9, SSC5D, NR1H2, SNORA71C, ELF4, CHIC1, PPARD, RAET1G, TRIM56, FBLIM1, SHOX2, NEU1, C10orf55, C1R, PIGG, RXRB, CNN1, TRIM26, CNN2, TBC1D17, BRPF3, TDRD7, CLIC4, SPAG4, HEG1,
TBC1D20, CITED2, TM9SF4, NLRC5, SMPD1, KRABD4, SURF4, HLA-B, RABEP2, PLAU, MYBL1, ZNF133, TAB2, CPOX, GTPBP2, MYO9B, UACA, CKAP4, ABCA7, GAS6, SPEG, LAP3, PSMB8-AS1, TMUB2, BTN3A1,
ASXL1, LOC100507156, CEP250, LACTB, EPHA2, HCG18, PDE5A, HLA-F, LMOD1, HDAC8, MOSPD2, SHISA5, TRIM62, NR2F1, NAPA, FSTL1, ZSWIM8, TRANK1, STX1B, SLC10A3, PNPLA3, DNAJB2, H2BC12, CD99L2, CCDC85B,
LOC399491, CHPF2, FMR1, AP2A1, ERGIC3, HLA-E, TMEM44, GMPR, ATXN1, SHISA4, MEA1, CALR, SNPH, SEC61A1, PPP1R18, GPR137C, TENT5A, NFIX, PVR, TPM4, MOV10, UBA7, STK38, TNFSF4, LOC100288778,
PSMB8, MECP2, MEGF6, NRSN2, MALT1, THBS1, CDH4, SLFN5, TRPC4AP, GPR176, BATF2, SDF4, FZR1, IL11, NDOR1, CCN1, MRI1, PGM3, RND3, HSD17B14, TFE3, CCDC80, TAOK2, IRF3, CD151,
ETV7, PICALM, WFS1, ATP10D, HLA-DOB, LRRN4CL, SYNJ2, KIF13A, DEK, SPDL1, STX5, PGM5P2, KANK2, HERC4, PHF11, TPM1, C6orf89, ZNF75D, NAA40, PDLIM7, VASN, TUBB, TSPAN4, TRIM39, FBXO32,
OXTR, SLC41A3, DHX16, COL12A1, OASL, ENPP1, TICAM2, DCBLD2, AHDC1, ACP2, FKBP15, ZMIZ1, DSN1, DLGAP4, MBTPS1, PGRMC1, AXL, H2BC6, BDNF, PIP5K1C, PIGT, NR2F2, MAP1LC3A, TRPC1, SLC38A12,
SLX4, DCHS1, STX16, MAP7D1, LGALS9, UBE2A, SOCS5, BTN3A3, DOP1B, SLC35B2, DNAJB5, PRKCSH, EDEM2, ATOSB, MGARP, ABHD12, TMCO4, KCND1, PML, CDC25B, ATP8B1, PLPPR2, GBF1, GAL3ST3, FAM120C,
PCNX3, PAX6, CUL9, RIC8A, NONO, GRIPAP1, ZSWIM8-AS1, ZSCAN30, GMEB2, ZNF512B, CCDC81, MIR671, MSN, IL13RA1, GINM1, TMED9, WNT5B, MLLT1, LOC100506459, UCKL1-AS1, PBXIP1, H2BC4, CCN2, SH3BP4, BLZF1,
P3H1, DUBR, PPP1R12C, SYNJ1, GDI1, ACTN1, CALD1, CAP2, ARHGEF18, HLA-L, CDK11B, CENPI, SCYL1, CNIH3, SLC39A13, RAB41, PLA2G4C, FLNC, COL7A1, ILK, MARCKS, CD44, PRR5L, LINC01000, PPIC,
PRSS53, TYK2, SPOCD1, THBS2, CCHCR1, DHX58, ZDHHC24, MYLK2, FAM219A, WDR1, ZBTB4, ABLIM3, BTN2A2, SH3BGRL3, BDNF-AS, SHKBP1, PLK2, STX16-NPEPL1, SLC35A2, COL18A1, CTSD, COPG1, NRGN, NHERF2, MUL1,
FADS3, TEX28, SPARC, ULBP2, OCRL, DMWD, PNPLA2, GNAO1, PSRC1, GTF2F1, SOX12, GPR137, CHMP5, H2BC5, CPT1C, RGMB-AS1, PDZD11, RLIM, EPG5, GOLGA3, AOX1, ANKIB1, MICAL2, SNX21, CEP162,
HSPA12B, C1S, EMD, PNPLA6, RAB11FIP5, TNS2, MRC2, RTL8A, ARFRP1, DMPK, ZER1, MIGA2, DRD4, CLDN20, CREB3, EHD2, XRN1, TIMP2, AHRR, MIB2, ASAP1, TLN1, RAB23, CLDND1, SLAIN2,
RBCK1, CDC50A, LIMK1, ROM1, DXO, TRIO, GBP2, UPRT, PPFIA4, TNFSF12, TGFB2, TP53INP2, GCNT1, CSF1, E2F7, KDELR1, DAGLB, ZNF841, MT2A, SLC35B3, FLNA, PRSS23, C19orf25, LEMD2, PI4K2A,
ARMC9, LMAN2L, BACE1, BNIP3, F2R, H1-2, RING1, CDK19, TNFSF10, OTUD5, MIR210HG, SCG5, CLSTN3, FUCA2, EOLA1, PRAF2, H4C8, CRISPLD2, KIFC1, SLC25A14, MED12, FER1L4, ASB16-AS1, PRRC2A, ERCC6L,
INSIG1, UPF1, ANKFY1, YIPF2, LAMB2, RCN1, HFE, QPCTL, PLCG1, PLEKHG4B, TPGS2, NSDHL, NCKAP5L, MRPL17, SNX19, LOC171391, HOMER3, TGFB1I1, VPS16, RNF11, UBTD1, CPED1, RTF2, STAG3L3, HPCAL1,
ECE1, WHR1, RAP2C, RARB, ZC3HAV1, NEXN, SLC12A8, GYS1, CDK16, EPN1, MAPK7, RP2, SMG9, BCORL1, LDHAL6A, MTCL2, TAP2, TTYH3, ABCF1, ACSL4, MAGED2, SECTM1, ZBTB22, PTK7, GNA11,
TAGLN, COL5A2, NID2, CACNA1A, ENG, NMT2, TMEM259, BEGAIN, PLXNA3, SLC35E1, YIPF5, MIR22HG, ACTA2, TBC1D10B, STK11, ANKRD13A, ATAT1, GPR39, DNAJC5, PCSK7, SLIT2, PXDC1, TRAPPC14, C9orf40, TP53I11,
SLC38A2

Low expression (834):
PRKDC, MRPL15, SELENOI, DNAJC27-AS1, PRR5, NAAA, EML2-AS1, ABCA5, DTD2, SNU13, METTL8, CFAP20DC, MRPL44, EIF3L, PTER, MTPAP, PTCD3, EEF1B2, NKPD1, CDC123, ITPK1, WDR43, GSR, MRPS7, MIR4728,
LRPPRC, TMEM68, RPLP0, RPL3, LYPLA1, LOC399815, WBP11P1, SLC5A4, LRRC8B, SNORD89, PTP4A3, CCER2, MRPL42P5, RPLP1, SLC30A3, PSCA, ATP5F1C, MTX2, RCHY1, RPS20, WDR12, FAM24B-CUZD1, ATIC, SLC39A4, SDAD1,
GPR179, ANKRD16, MRPS35, CCDC51, PCP2, GTPBP4, EIF4B, KHK, ZNF552, ATP5MJ, LOC145837, SLC25A15, FAHD2CP, GCFC2, PSMG3-AS1, RPS8, HPDL, NDUFAB1, NAF1, RPS7, MTHFD2, C1QL3, TOMM20, POLR1B, TGS1,
GTF3C3, SLC4A5, ARHGAP44, ACRBP, HSPD1, DNAH14, FABP5, RNF149, ANGEL1, SNHG8, RPL4, LOC390806, THNSL1, C11orf65, TLE3, PARVB, LCLAT1, HAUS4, GPAT2, GTF3C2-AS1, COX5A, NDUFAF4, RBL2, RANBP17, MCM9,
TSEN2, TMEM52, WASHC2A, TATDN3, ABCG5, DNPH1, PDSS1, FAM86C2P, SFXN4, GALK2, STAT6, LARP1B, FASTKD2, MRPL21, NUP35, RPS27A, GSDMA, MIR621, HSPA9, SNORD51, FAHD2B, ABLIM2, PCBP2, NRARP, TSFM,
NOA1, ABCE1, ZC3H8, SRD5A3, MIR4707, NME3, ERBB2, TRIAP1, TCEA1, UQCC6, NOL11, MTFMT, SLC25A3, MLLT10, CAMKK2, FLJ13224, PRPF18, RPS29, COG2, CPLX1, NIF3L1, FNTA, JAGN1, HADHA, CATSPERD,
PPTC7, SNORA50C, CCDC121, VRK1, SRCIN1, DANCR, GDI2, PLD6, HSPE1-MOB4, RPS15A, SLC11A1, MT-TI, GTF3C2, NOPCHAP1, ACP1, ANAPC10, NET1, LARP4, TARS3, EIF3C, PPP4R3B, CEP68, FGD3, FARP2, COMMD3,
SLC7A5P1, RSL1D1, NOP58, GP6, MT-TR, KICS2, CEBPA, SSB, TEX19, LARP4B, TMC6, SMG1P2, CMA1, RPL21, TFAP4, HNRNPF, TRMT10A, RPL37A, MYCL, RPS23, OXNAD1, RAB3D, CHD7, RSPH1, MT-TE,
LINC00999, POLE4, RPL38, DMC1, LOC100507546, USP3-AS1, EIF1B-AS1, ENTPD3-AS1, TTLL12, SULT1A2, DNAL4, SLC11A2, ATP5F1B, YEATS4, CYP3A5, ROCK1P1, SBNO1, RPS9, RPL34, MAPK15, RPP38, PNO1, LARS1, PA2G4, GGA2,
EIF3E, SERHL, IMMP2L, SNORA5B, BCL7A, RPL5, MT-TT, ASNS, NACA, PTRHD1, B3GALT4, TOP1MT, MTIF2, SMIM19, RPS3, LTA4H, DIMT1, CLCN3, ATP5MC3, ZUP1, CEBPZOS, FARSB, ANAPC1, SMARCD2, NFIA,
NR4A2, TMEM168, NLN, SNRNP35, RAN, NUS1, BTG2, KCNQ4, HSPA14, GRSF1, TBC1D3, CUL2, UTP18, RPL30, PPP1CC, RPL23P8, CBR4, TRMT61B, MCF2L, MARS2, METTL2A, MRPL35, RSL24D1, LOC728715, RPL14,
ADSL, MYO1G, GLRX5, CLYBL, ICA1, PLCH2, CGREF1, FAM120A2P, MT-TV, MCM10, LTBR, SINHCAF, MSH4, LRRC75B, DEPDC5, TRAP1, TES, NDUFB9, KANSL2, TMEM69, TMC8, ATXN7L3B, MIF4GD, SPAST, CHN2,
UFSP1, ATP2A3, AP1S3, AK7, NIFK, IQANK1, AP1AR, ENTPD3, EIF3H, RNR2, RPS27, ITGA9, COMMD3-BMI1, SNHG16, POLR1D, USP3, NUDT5, MISO1, PRKRA, PAICS, NYNRIN, NDUFS5, ABHD14B, DPH6, ADGRF3,
PYM1, IL17RB, RGS16, RPL31, GDF9, RPS16, SEPHS1, EBAG9, RPL23, NIFK-AS1, SLC5A6, N4BP3, DRG1, ATL2, NUP50-DT, RNF125, ENKUR, SCARNA2, MT-TM, RMND5A, CCT7, GAREM1, PUS7, RAD51, MRPL19,
NME1-NME2, RPL32, ELAPOR2, NDUFS1, TBCE, TTN-AS1, NLRC3, SNORA50A, IARS2, ZNF124, MRPS9, C22orf39, RPL27A, GPN3, EPC1, TIMM9, ZP3, NDUFA9, MT-TG, CYBA, AQR, MIR3658, WAC, RPS14, MRPL1,
NECTIN4, CCT3, MTSS1, METTL21A, TTC5, MRPL42, KTN1-AS1, MRPL24, PELI1, TOMM22, TPTE2P5, PTGES3, DYNC2LI1, MRPS23, LINC00938, INPP5B, RPL22, TADA1, FBXL22, CLPX, MGAT4A, ICMT-DT, YME1L1, EIF1B, NHP2,
SLC25A19, RPL41, PCGF1, XTBD1, CHRNA3, PGGT1B, TRAPPC6A, HADHB, DSG2, SPDYA, SNORA13, SLC19A2, CHMP2B, POLR1C, MT-ND5, FKBP4, RAPGEF5, SIGIRR, THOC3, ZNF704, MIR1244-2, RPL19, COCH, RPL27, RPL23A,
GRPEL2, ABHD14A-ACY1, MRPL22, PHB2, MRPL30, SNRPD3, THAP1, RPS25, CMC1, UCK2, RDH13, NME1, CHD1L, BORCS5, DIAPH2, GARS1, KLB, SUCLG1, XPNPEP3, UQCRC2, CCT2, HSPE1, DESI2, MTHFD1L, NAA25,
TEC, TMCO6, LOC100508408, CHCHD4, CDKL1, POLR3E, LRRC70, NPM1, ENOPH1, NDUFA10, HYAL1, LOC100505932, BMI1, RAVER2, ZBTB39, CCNB3, AOC3, LMTK1, FGFR4, METTL5, ABHD1, USP7, GPHN, RPL6, WDR75,
NGDN, MIR1279, PRODH, COX18, COIL, NPM3, SNORD1C, ETFA, DICER1, SLC7A5, ACKR2, ATP6V1E2, ABRAXAS1, TRIT1, AGFG1, TLE6, XKR9, HAX1, ZNG1E, NME2, TMEM177, LOC100507501, LOC646778, GGACT, ALG1L2,
CINP, LINC01547, ZNF732, BCDIN3D-AS1, EIF3CL, SLC35A1, ASXL2, RHOU, LOC643770, NFU1, LOC100287042, GGH, CPSF2, ODC1, MPHOSPH10, EIF1, GPN1, STXBP2, KNOP1, BFSP2, KLHL8, RPL13A, RPSA, PRKX, VAMP8,
MT-TQ, LINC01431, PMS2, TRAPPC9, CYP4V2, RPP25, AKAP1, CEP20, IMMT, UNC13A, ARHGEF4, SH2D2A, INTS2, ATP5MC1, ACVR2B, NOP16, ACTR8, RPS24, NDUFAF6, COX7A2L, NACA2, COA5, IDI2, CAMKMT, SLC3A1,
STAR, RB1, ISCU, PTGES, TNS4, MTFP1, MTHFD2L, NUDT8, ARID2, AMN, PSD, OLA1, BLOC1S1, DIP2B, STARD7, SPAG17, ALKBH2, PPAT, PDE3B, PHF5A, TLL2, DDX21, CEBPG, FASTKD1, SNORD80,
CNNM3-DT, NBDY, TTYH2, SACK1H, IQSEC1, AFMID, RPIA, CDCA7, MOB4, TRIM13, ARL5B, LOC284837, E2F6, CNNM4, TSTD3P, EIF2D, ING5, COA7, MIR630, SNORA2C, NAA15, RPL18A, NUCLEOLIN, POLR2B, E2F2,
LOC90784, SNORA26, TTC27, SNRPF, PHKA1, MYO7A, ZBED4, TTLL4, FANCD2OS, UCHL5, THOC7, BMP8B, RBM17, THUMPD3, PTPN2, GAA, USP6NL, LOC100335030, CHAC2, ACAD10, MGC16275, BRI3BP, FXN, METAP1, PPFIA3,
CS, PPP4R3A, SMPD5, MRPL58, ACY1, LIMK2, PAPOLA, RPS12, DDX28, MANEA, MTERF3, SLC3A2, ELL3, MT-TA, NOLC1, CDC25A, RPL7A, BZW2, RPL10A, SF3B6, UBE2F-SCLY, BTF3, MIR4723, TIAM1, RPS3A,
TRIM54, METTL25, EIF1AX, B3GNT4, DPY30, MCAT, DLEC1, RXYLT1, BOLA2, WDSUB1, BIK, MDH1, NOL10, RN7SK, MT-TD, MED6, UBE2D3, DENND6B, CRACD, DIPK1B, MT-TP, LOC648771, SLC25A26, THAP4, CDNF,
TEX14, GGCT, UBE2V2, COX6C, MAPKAPK5-AS1, NDUFV2, CCDC12, EIF3D, TMTC2, TAMM41, SWSAP1, PTRH2, DIABLO, MFAP3L, PWP1, SORD, MRPL10, MRPL12, MRPS17, NT5DC1, HNRNPC, PLEKHG1, AARSD1, DGKE, BLOC1S1-RDH5,
MAIP1, POLR2D, LOC100507250, TBCK, MRPL32, HSD17B8, LOC100507599, NEBL, TPT1, NHEJ1, GEMIN6, TAF3, MAK16, SRP68, FBXL4, LIPT1, ABCA11P, MRPL51, CACNA1H, LOC100506071, ISOC1, PTPN11, SVIL, NSUN6, CFAP68,
CNOT6L, ENTPD1-AS1, SNRPG, HDHD3, SLC2A4, RPS13, NT5C, GPD1L, PPP2R5A, WDR20, HIBCH, RPL29, KCNC4, LBX2, RPL13AP5, MBLAC2, MYO1D, BCKDHA, CNOT2, MCM6, ZBTB10, LOC100506504, MIR573, ANKRD46, SAP130,
MAP4K1, B4GALNT3, RPS19, DIS3L, SF3B1, SETD3, MT-ATP6, ATG9B, TTN, LOC100506286, DDX55, MIR4721, H3P6, VDAC3, BCDIN3D, ZNF672, MKRN2OS, CLNS1A, USP25, MAPKAPK5, RPS26, PRKCZ, COX11, ATP23, MT-TH,
C9orf43, MIS18BP1, SFT2D3, CHCHD10, ZNF296, TMEM267, MIP, MIR4700, BCS1L, AHSA1, CUL3, UBL7-DT, COMMD10, RAB4A, PA2G4P4, DDX18, CNIH1, HMGB1, VWA8, ALDOC, TSN, RPL15, MT-TF, CHRNA5, BTBD7,
ZMYND11, NOP53, RPUSD3, CPT2, SMARCC1, MRPL45, DPH5, COX10, GLB1L2, IDH3A, ABCB10, YARS2, ABI1, TRMT5, MRPS28, LAMTOR2, ST13, DLD, SPHAR, ATG10, CCNY, MIR600, TMEM81, AMHR2, RALGDS,
PARL, ARL5A, MRPS15, HEATR1, AMZ2P1, STK32C, PPID, RRP15, GRB7

Set: M059J
disease: malignant glioblastoma; glioma (Cell Line Ontology, CLO_0007445)
